Organism: Homo sapiens
Source: Enrichr library PFOCR Pathways 2023
Set type: genes read from a pathway figure of a published paper
Resource: https://pfocr.wikipathways.org/

Genes (10):
PDSS2, ALDH3A1, COQ3, COQ2, TH, PDSS1, COQ7, KLHL27, COQ6, COQ5

Gene set: PMC5479927 F1
Study: PMC5479927
